Organism: Mus musculus
Source: miEAA, NPInter mature

microRNAs (2):
- mmu-miR-6240
- mmu-miR-710

microRNA set: Bach1
